Organism: Homo sapiens
Source: singleCellBase
Tissue: Kidney

Markers, PMID 31265809 (3):
HBM HBA1 HBB

Cell type: Erythrocytes, Kidney
Papers: In Vivo Developmental Trajectories of Human Podocyte Inform In Vitro Differentiation of Pluripotent Stem Cell-Derived Podocytes
